uterus interstitial leiomyoma
Mus musculus, Alliance of Genome Resources disease annotations

An uterine fibroid that is located within the myometrium.

Identifier: DOID:13955
Synonyms: intramural leiomyoma of uterus
Parent terms: is a uterine fibroid
Evidence codes: IEA electronic annotation

Associated genes (1):
- Bcl2l1 (BCL2-like 1): marker via orthology, IEA based on BCL2L1 (Hsa)
